Organism: Homo sapiens
Source: ChEA3 tissue library, osteoblast
Content: genes co-expressed with the factor in samples of this tissue

Co-expressed genes (300):
LINC02898, MIPOL1, KRT18P1, RP11-307A17.2, RP11-536C10.3, TMEM212, KPNA5, SPN, NOS1, RP11-398A8.1, KIAA1328, OPRD1, RP11-221H10.1, TMEM182, FSIP2, ADGRD2, FAM241A, RP11-308D16.2, CYP3A5, RASEF, SACK1F, RP11-153I24.5, MUC5B, FRK, RPAP2,
ATP10B, CFAP97D1, MRPS17P1, RP5-1000K24.2, WDPCP, SPINK9, RP11-188P8.3, DNAH2, MTCO1P4, RP11-399F4.1, RP4-717M23.2, ASTN2, GYG2P1, RP11-402K9.1, RP11-347H15.1, OR11H1, FAM228B, RP1-76C18.1, SULT1B1, CDH7, HBM, AC002486.2, AKIRIN2P1, IGKV1OR22-1, IPPKP1,
AL023806.1, UNC80, RP11-586D19.1, CYSLTR1, RP11-748L13.2, RP11-589C21.1, AC073333.1, NANOG, ZBTB8B, HLA-DQA1, VAV1, CRX, CCDC125, SLC24A4, MGAT4C, PRDM7, IGHVII-20-3, RP11-270M14.1, CATSPERG, CA5A, CFAP54, SYT17, PLEKHD1, SLC27A5, NWD1,
CTD-2022H16.1, MTND4P11, TMEM225, COL28A1, RP11-719K4.7, ZNF556, ZNF554, MORC4, KB-1562D12.2, RP11-568G20.2, REDIC1, LRRC74B, ATP9B, KIR3DX1, DDX25, RP11-74M13.4, FAM221A, SMIM31, CALB1, USP17L27, USP17L28, USP17L29, USP17L30, DPY19L2P2, SPATS1,
TCEAL4P1, TOGARAM2, PIGR, RP1L1, SLC4A5, SPP2, GADL1, USP17L22, GNRHR2, DCDC1, DUX4L17, LILRA2, BEND2, RP13-643D4.1, IDO2, SLC44A3-AS1, LRRTM4, SSTR2, KIF6, FCAR, GFI1B, NCKAP1L, ZC3H11D, NIFKP8, GPR142,
CTB-88F18.2, HP, FAM231C, C16orf82, IGHV3OR16-13, AKR1D1P1, PADI6, HTN3, NOPCHAP1, REXO1L1P, RP1-85D24.3, FGD2, NLRP12, IZUMO2, GLIPR1L2, MYH7B, DNAH9, NUGGC, KIAA2012, FCRL2, SIDT1, LY9, FUT6, TRPM8, CTB-52I2.3,
KCNJ5, RP11-10O17.1, A2ML1, CTD-2521M24.4, IL12RB1, E2F3P2, AC010287.1, LRRC57, MC2R, RP11-124D2.7, ATCAY, PCDHA4, CHRNB4, STRC, EPHA10, MAB21L3, TTC6, SRRM4, SGSM1, PRND, CES3, ATXN3, CYP17A1, RASSF6, GDA,
PCSK5, HELB, AC156455.2, MTND4P8, AL353898.1, CD300E, RP11-69A21.2, AP005901.1, GOLGA6L22, MOBP, AC073143.1, AC093698.4, AC130464.1, AF238378.7, AGGF1P7, AL133247.3, ARL2BPP7, BIRC8, CARTPT, CCT4P1, CH17-118O6.4, CH17-223I5.1, CLEC6A, CLRN2, CT45A2,
CT45A8, CTB-23I7.2, CTD-2343P13.1, CYP2AC1P, CYP4F10P, EXOGP1, FGF3, GHC-1077H7.2, GS1-594A7.5, GU182343.1, IGKV2D-29, IGKV3D-11, IGKV3OR2-5, IGLJ5, IGLV3-24, JKAMPP1, KB-1247B1.1, KLK12, KRT8P30, KRTAP21-3, LARP7P4, LCE1A, LL0XNC01-177E8.2, LL22NC03-23C6.15, LSM6P2,
LYPLA1P1, MAGEB5, MAS1L, MED28P8, MTCO2P5, MTND3P9, OR10AK1P, OR10D4P, OR10G2, OR10S1, OR12D1, OR2B4P, OR3A4P, OR4C9P, OR4E2, OR52N5, OR5AR1, OR6C71P, OR6K2, OR7E10P, OR7E140P, OR8C1P, OR8I4P, PABPC1L2B, PABPC1P12,
PEBP1P3, PHOX2B, PRAMEF32P, PRAMEF5, PRM2, PYY3, RAC1P7, RBM43P1, RP1-154J13.3, RP1-203C2.4, RP1-20I3.3, RP1-298M8.1, RP11-1137G4.4, RP11-1315F8.2, RP11-133L14.2, RP11-169E6.3, RP11-298E10.1, RP11-312J18.7, RP11-313I2.13, RP11-351E7.2, RP11-359P18.7, RP11-38O23.7, RP11-401G5.1, RP11-419C19.3, RP11-457K10.2,
RP11-463J7.1, RP11-478H13.4, RP11-498M14.1, RP11-548K12.12, RP11-578F21.13, RP11-585F1.8, RP11-5N11.1, RP11-75N20.2, RP11-767C6.1, RP11-787P24.4, RP11-791G16.5, RP11-810K23.6, RP11-812D23.1, RP11-960H2.1, RP13-93L13.1, RP6-29D12.2, RPEP2, RPL21P12, RPL31P13, RPL31P40, RPL31P56, RRM2P4, SETP15, SLC9B1P3, SOCS2P1

Transcription factor: ZNF713 (zinc finger protein 713)
